GO term: Golgi-associated vesicle membrane
Species: Macaca mulatta
Database: Gene Ontology annotations
Description: The lipid bilayer surrounding a vesicle associated with the Golgi apparatus.
Identifier: GO:0030660
Parent terms: is a cytoplasmic vesicle membrane; is a bounding membrane of organelle; part of Golgi-associated vesicle
Child terms with annotated genes: trans-Golgi network transport vesicle membrane (18); COPI-coated vesicle membrane (19)
Aspect: cellular component
Evidence codes: IBA biological aspect of ancestor; IEA electronic annotation

Genes annotated directly (2):
- LOC106994601: is active in, IBA
- SPPL2C (signal peptide peptidase like 2C): is active in, IBA

Genes annotated directly: located in, IEA (5):
- ZDHHC13 (zinc finger DHHC-type palmitoyltransferase 13)
- SPPL3 (signal peptide peptidase like 3)
- CSPG5 (chondroitin sulfate proteoglycan 5)
- ITM2B (integral membrane protein 2B)
- ZDHHC17 (zinc finger DHHC-type palmitoyltransferase 17)

Further genes annotated to more specific terms (37):
- A0A5F7ZKL9
- AFTPH (aftiphilin)
- AP1B1 (adaptor related protein complex 1 subunit beta 1)
- AP1G1 (adaptor related protein complex 1 subunit gamma 1)
- AP1G2 (adaptor related protein complex 1 subunit gamma 2)
- AP1M1 (adaptor related protein complex 1 subunit mu 1)
- AP1M2 (adaptor related protein complex 1 subunit mu 2)
- AP1S1 (adaptor related protein complex 1 subunit sigma 1)
- AP1S2 (adaptor related protein complex 1 subunit sigma 2)
- AP1S3 (adaptor related protein complex 1 subunit sigma 3)
- AP4B1 (adaptor related protein complex 4 subunit beta 1)
- ARCN1 (archain 1)
- CLBA1 (clathrin binding box of aftiphilin containing 1)
- CLTA (clathrin light chain A)
- CLTB (clathrin light chain B)
- CLTC (clathrin heavy chain)
- CLTCL1 (clathrin heavy chain like 1)
- COPA (COPI coat complex subunit alpha)
- COPB1 (COPI coat complex subunit beta 1)
- COPB2 (COPI coat complex subunit beta 2)
- COPE (COPI coat complex subunit epsilon)
- COPG1 (COPI coat complex subunit gamma 1)
- COPG2 (COPI coat complex subunit gamma 2)
- COPZ1 (COPI coat complex subunit zeta 1)
- COPZ2 (COPI coat complex subunit zeta 2)
- DIPK2A (divergent protein kinase domain 2A)
- KDELR1 (KDEL endoplasmic reticulum protein retention receptor 1)
- KDELR2 (KDEL endoplasmic reticulum protein retention receptor 2)
- KDELR3 (KDEL endoplasmic reticulum protein retention receptor 3)
- RASSF9 (Ras association domain family member 9)
- SCYL1 (SCY1 like pseudokinase 1)
- SLC18A3 (solute carrier family 18 member A3)
- SYNRG (synergin gamma)
- TICAM2 (TIR domain containing adaptor molecule 2)
- TMED3 (transmembrane p24 trafficking protein 3)
- TMED7 (transmembrane p24 trafficking protein 7)
- VMA12 (vacuolar ATPase assembly factor VMA12)
